SG_ykgR iModulon
Escherichia coli K-12 MG1655, iModulonDB, dataset precise815

Category: Unknown
Method: independent component analysis of an RNA expression compendium
Expression variance explained: 0.10%

Member genes:
- ykgR (b4671): putative membrane protein YkgR
